Disease: Nanophthalmos 4
Species: Homo sapiens
Database: Rat Genome Database disease ontology annotations
Identifier: DOID:9008422
Synonyms: NANOPHTHALMIA 4; NNO4
Parent terms: is a nanophthalmos; is a hyperopia
Evidence codes: IAGP association of genotype and phenotype

Genes annotated directly (2):
- TMEM98 (transmembrane protein 98): IAGP from ClinVar; IAGP from OMIM
- FUS (FUS DNA/RNA binding protein): IAGP from ClinVar PMID:25741868
